Organism: Homo sapiens
Source: Enrichr library UK Biobank GWAS v1
Set type: genes mapped to variants associated with a trait
Resource: https://www.ukbiobank.ac.uk/tag/gwas/

Genes (92):
- ABHD17C (abhydrolase domain containing 17C, depalmitoylase)
- ACE (angiotensin I converting enzyme)
- ADRB1 (adrenoceptor beta 1)
- AGT (angiotensinogen)
- APOLD1 (apolipoprotein L domain containing 1)
- ARHGAP42 (Rho GTPase activating protein 42)
- ATG7 (autophagy related 7)
- ATP2B1 (ATPase plasma membrane Ca2+ transporting 1)
- ATXN2 (ataxin 2)
- C1GALT1 (core 1 synthase, glycoprotein-N-acetylgalactosamine 3-beta-galactosyltransferase 1)
- CABCOCO1 (ciliary associated calcium binding coiled-coil 1)
- CACNA1D (calcium voltage-gated channel subunit alpha1 D)
- CACNB2 (calcium voltage-gated channel auxiliary subunit beta 2)
- CASZ1 (castor zinc finger 1)
- CFAP43 (cilia and flagella associated protein 43)
- CHD3 (chromodomain helicase DNA binding protein 3)
- CLCN6 (Cl-/H+ antiporter 6)
- CMIP (c-Maf inducing protein)
- CWF19L2 (CWF19 like cell cycle control factor 2)
- DEFB136 (defensin beta 136)
- DPEP1 (dipeptidase 1)
- EBF1 (EBF transcription factor 1)
- EBF2 (EBF transcription factor 2)
- EYA4 (EYA transcriptional coactivator and phosphatase 4)
- FAM167A (family with sequence similarity 167 member A)
- FBN2 (fibrillin 2)
- FGF5 (fibroblast growth factor 5)
- FGF9 (fibroblast growth factor 9)
- FTO (FTO alpha-ketoglutarate dependent dioxygenase)
- FURIN (furin, paired basic amino acid cleaving enzyme)
- GRB14 (growth factor receptor bound protein 14)
- GUCY1A1 (guanylate cyclase 1 soluble subunit alpha 1)
- HAAO (3-hydroxyanthranilate 3,4-dioxygenase)
- HECTD4 (HECT domain E3 ubiquitin protein ligase 4)
- HOXA13 (homeobox A13)
- INSR (insulin receptor)
- KCNK3 (potassium two pore domain channel subfamily K member 3)
- KLF14 (KLF transcription factor 14)
- LINC02871 (long independently transcribed non-coding RNA 2871)
- LSP1 (lymphocyte specific protein 1)
- MECOM (MDS1 and EVI1 complex locus)
- MFHAS1 (multifunctional ROCO family signaling regulator 1)
- MYBPC3 (myosin binding protein C3)
- MYL2 (myosin light chain 2)
- MYO9B (myosin IXB)
- NFATC2 (nuclear factor of activated T cells 2)
- NGF (nerve growth factor)
- NME9 (NME/NM23 family member 9)
- NOS3 (nitric oxide synthase 3)
- NPNT (nephronectin)
- NPR3 (natriuretic peptide receptor 3)
- NT5C2 (5'-nucleotidase, cytosolic II)
- OR2J2 (olfactory receptor family 2 subfamily J member 2)
- OR4C11 (olfactory receptor family 4 subfamily C member 11)
- OR8U3 (olfactory receptor family 8 subfamily U member 3)
- OSER1 (oxidative stress responsive serine rich 1)
- PDE3A (phosphodiesterase 3A)
- PDLIM4 (PDZ and LIM domain 4)
- PIK3CG (phosphatidylinositol-4,5-bisphosphate 3-kinase catalytic subunit gamma)
- PKHD1 (PKHD1 ciliary IPT domain containing fibrocystin/polyductin)
- PKN2 (protein kinase N2)
- PLCB1 (phospholipase C beta 1)
- PLEKHG1 (pleckstrin homology and RhoGEF domain containing G1)
- PRDM6 (PR/SET domain 6)
- PRKD3 (protein kinase D3)
- PRL (prolactin)
- PRSS16 (serine protease 16)
- PTPRJ (protein tyrosine phosphatase receptor type J)
- RGL3 (ral guanine nucleotide dissociation stimulator like 3)
- RNF34 (ring finger protein 34)
- RP1L1 (RP1 like 1)
- RSPO3 (R-spondin 3)
- SCAMP2 (secretory carrier membrane protein 2)
- SCAND3 (SCAN domain containing 3)
- SIPA1 (signal-induced proliferation-associated 1)
- SLC4A7 (solute carrier family 4 member 7)
- SLC7A1 (solute carrier family 7 member 1)
- SORCS3 (sortilin related VPS10 domain containing receptor 3)
- SWAP70 (switching B cell complex subunit SWAP70)
- TBC1D1 (TBC1 domain family member 1)
- TBC1D19 (TBC1 domain family member 19)
- TMEM72 (transmembrane protein 72)
- TNKS (tankyrase)
- TRIM36 (tripartite motif containing 36)
- TRIM38 (tripartite motif containing 38)
- TRIM49B (tripartite motif containing 49B)
- UMOD (uromodulin)
- WNT2B (Wnt family member 2B)
- WNT3A (Wnt family member 3A)
- ZKSCAN8 (zinc finger with KRAB and SCAN domains 8)
- ZNF318 (zinc finger protein 318)
- ZNF831 (zinc finger protein 831)

Set: Takes blood pressure medication 6153 2
